Organism: Homo sapiens
Source: Harmonizome dataset GeneRIF Biological Term Annotations
Set type: biological term
Association: gene-biological term associations from literature-supported statements describing functions of genes
Measurement: association by literature curation

Genes (29):
- ABCC8 (ATP binding cassette subfamily C member 8)
- ADCYAP1 (adenylate cyclase activating polypeptide 1)
- AMH (anti-Mullerian hormone)
- AMHR2 (anti-Mullerian hormone receptor type 2)
- ANGPT1 (angiopoietin 1)
- ANGPT2 (angiopoietin 2)
- AR (androgen receptor)
- CXCL8 (C-X-C motif chemokine ligand 8)
- CYP11A1 (cytochrome P450 family 11 subfamily A member 1)
- DRD2 (dopamine receptor D2)
- FLT1 (fms related receptor tyrosine kinase 1)
- FSHR (follicle stimulating hormone receptor)
- IGF1 (insulin like growth factor 1)
- IGF1R (insulin like growth factor 1 receptor)
- IGF2 (insulin like growth factor 2)
- IGF2R (insulin like growth factor 2 receptor)
- IGFBP5 (insulin like growth factor binding protein 5)
- IL18 (interleukin 18)
- IL6 (interleukin 6)
- KCNJ11 (potassium inwardly rectifying channel subfamily J member 11)
- KCNQ1OT1 (KCNQ1 opposite strand/antisense transcript 1)
- KDR (kinase insert domain receptor)
- LEP (leptin)
- LHCGR (luteinizing hormone/choriogonadotropin receptor)
- MIR142 (microRNA 142)
- SKP2 (S-phase kinase associated protein 2)
- TEK (TEK receptor tyrosine kinase)
- TGFB1 (transforming growth factor beta 1)
- VEGFA (vascular endothelial growth factor A)

Set: hyperstimulation
